GO term: S-methylmethionine metabolic process
Species: Homo sapiens
Database: Gene Ontology annotations
Description: The chemical reactions and pathways involving S-methyl-methionine (SMM). SMM can be converted to methionine by donating a methyl group to homocysteine, and concurrent operation of this reaction and that mediated by MMT sets up the SMM cycle.
Identifier: GO:0033477
Synonyms: S-methylmethionine metabolism
Parent terms: is a modified amino acid metabolic process; is a sulfur compound metabolic process
Aspect: biological process
Evidence codes: IDA direct assay

Genes annotated directly (1):
- BHMT2 (betaine--homocysteine S-methyltransferase 2): involved in, IDA (has input S-methyl-L-methionine) PMID:18230605
